Organism: Homo sapiens
Source: Enrichr library CellMarker Augmented 2021
Set type: marker genes of a cell type
Resource: http://biocc.hrbmu.edu.cn/CellMarker/

Genes (100):
- AIF1 (allograft inflammatory factor 1)
- AOAH (acyloxyacyl hydrolase)
- AQP9 (aquaporin 9)
- ASGR2 (asialoglycoprotein receptor 2)
- BIN2 (bridging integrator 2)
- BTG1 (BTG anti-proliferation factor 1)
- BTG2 (BTG anti-proliferation factor 2)
- C1orf162 (chromosome 1 open reading frame 162)
- CCL3 (C-C motif chemokine ligand 3)
- CCL3L3 (C-C motif chemokine ligand 3 like 3)
- CCL4 (C-C motif chemokine ligand 4)
- CCL4L2 (C-C motif chemokine ligand 4 like 2)
- CCR1 (C-C motif chemokine receptor 1)
- CCR5 (C-C motif chemokine receptor 5)
- CD14 (CD14 molecule)
- CD2 (CD2 molecule)
- CD244 (CD244 molecule)
- CD247 (CD247 molecule)
- CD300A (CD300a molecule)
- CD300C (CD300c molecule)
- CD4 (CD4 molecule)
- CD48 (CD48 molecule)
- CD52 (CD52 molecule)
- CD53 (CD53 molecule)
- CD7 (CD7 molecule)
- CD8B (CD8 subunit beta)
- CLEC4A (C-type lectin domain family 4 member A)
- CST7 (cystatin F)
- CX3CR1 (C-X3-C motif chemokine receptor 1)
- CYTIP (cytohesin 1 interacting protein)
- DOK2 (docking protein 2)
- FCER1G (Fc epsilon receptor Ig)
- FCGR3A (Fc gamma receptor IIIa)
- FGL2 (fibrinogen like 2)
- FGR (FGR proto-oncogene, Src family tyrosine kinase)
- GIMAP4 (GTPase, IMAP family member 4)
- GIMAP5 (GTPase, IMAP family member 5)
- GIMAP7 (GTPase, IMAP family member 7)
- GNLY (granulysin)
- GPR171 (G protein-coupled receptor 171)
- GPR183 (G protein-coupled receptor 183)
- GPR65 (G protein-coupled receptor 65)
- GPRIN3 (GPRIN family member 3)
- GZMA (granzyme A)
- GZMB (granzyme B)
- GZMH (granzyme H)
- GZMK (granzyme K)
- HAVCR2 (hepatitis A virus cellular receptor 2)
- HCST (hematopoietic cell signal transducer)
- HK3 (hexokinase 3)
- ID2 (inhibitor of DNA binding 2)
- IFNG (interferon gamma)
- IL10RA (interleukin 10 receptor subunit alpha)
- IQGAP2 (IQ motif containing GTPase activating protein 2)
- IRF8 (interferon regulatory factor 8)
- ITGAL (integrin subunit alpha L)
- JAML (junction adhesion molecule like)
- KCNA3 (potassium voltage-gated channel subfamily A member 3)
- KLRB1 (killer cell lectin like receptor B1)
- LY86 (lymphocyte antigen 86)
- LYZ (lysozyme)
- MAF (MAF bZIP transcription factor)
- MAP3K8 (mitogen-activated protein kinase kinase kinase 8)
- N4BP2L1 (NEDD4 binding protein 2 like 1)
- NFKBIA (NFKB inhibitor alpha)
- NKG7 (natural killer cell granule protein 7)
- OSM (oncostatin M)
- PIK3R5 (phosphoinositide-3-kinase regulatory subunit 5)
- PILRA (paired immunoglobin like type 2 receptor alpha)
- PLEK (pleckstrin)
- PNRC1 (proline rich nuclear receptor coactivator 1)
- PRF1 (perforin 1)
- PTGDR (prostaglandin D2 receptor)
- PTGER2 (prostaglandin E receptor 2)
- RASGEF1B (RasGEF domain family member 1B)
- RGS1 (regulator of G protein signaling 1)
- RGS2 (regulator of G protein signaling 2)
- RNASE6 (ribonuclease A family member 6)
- SARAF (store-operated calcium entry associated regulatory factor)
- SASH3 (SAM and SH3 domain containing 3)
- SIGLEC17P (sialic acid binding Ig like lectin 17, pseudogene)
- SIGLEC7 (sialic acid binding Ig like lectin 7)
- SIGLEC9 (sialic acid binding Ig like lectin 9)
- SLA (Src like adaptor)
- STAT4 (signal transducer and activator of transcription 4)
- TAGAP (T cell activation RhoGTPase activating protein)
- TBX21 (T-box transcription factor 21)
- TMEM176A (transmembrane protein 176A)
- TMEM176B (transmembrane protein 176B)
- TNFSF13B (TNF superfamily member 13b)
- TNFSF8 (TNF superfamily member 8)
- TRAT1 (T cell receptor associated transmembrane adaptor 1)
- TRDC (T cell receptor delta constant)
- TRGC2 (T cell receptor gamma constant 2)
- TRGV10 (T cell receptor gamma variable 10 (non-functional))
- TSPAN32 (tetraspanin 32)
- TYROBP (transmembrane immune signaling adaptor TYROBP)
- XCL1 (X-C motif chemokine ligand 1)
- XCL2 (X-C motif chemokine ligand 2)
- YPEL5 (yippee like 5)

Set: pro-Natural Killer Cell (pro-NK cell):Peripheral Blood
